PMC7584866-12041 2020 1233 MOESM2 ESM.xlsx-81 Blood Down eQTL-SYMBOL
Homo sapiens, Enrichr library Rummagene signatures

Study: PMC7584866
Set type: gene sets mined from supplementary tables of open-access papers
Resource: https://rummagene.com/

Labelled down (51):
NIN ALG8 CAMLG REEP5 RAB2A FAM8A1 FBXL12 USP13 RAB8A GHITM NUP214 MCL1 RIPK1 FKBP1C BZW2 RHOA TOR1A FKBP1A ACADM POLR2B PRKACA EIF4B AP3B1 GNG5B TUBGCP3
SLC44A2 MFGE8 NUP62 GOLGA7 GNG5 PPIL3 RPS20 LCP1 CUL2 LARP4B SRP54 TYSND1 SLC30A6 COQ8B TMEM97 HSBP1 TRIM59 MPHOSPH10 IL17RA NDUFB9 TBCA CHMP2B NDUFAF1 DDAH2 HOOK1
RTN4
